# RASA1

Organism: Homo sapiens
Source: miEAA, miRTarBase mature

microRNAs (11):
hsa-miR-21-5p, hsa-miR-92a-3p, hsa-miR-19a-3p, hsa-miR-30c-5p, hsa-miR-96-5p, hsa-miR-31-5p, hsa-miR-19b-3p, hsa-miR-132-3p, hsa-miR-214-3p, hsa-miR-335-5p, hsa-miR-26a-5p
